# carnitine palmitoyltransferase I deficiency

Organism: Xenopus tropicalis
Source: Alliance of Genome Resources disease annotations
Evidence codes: IEA electronic annotation

A lipid metabolism disorder that is characterized by impaired mitochondrial oxidation of long chain fatty acids in the liver and kidneys resulting in episodes of illness- or fasting-induced hypoketotic hypoglycemia, and has material basis in autosomal recessive inheritance of homozygous or compound heterozygous mutation in the carnitine palmitoyltransferase 1A gene (CPT1A) on chromosome 11q13.

Associated genes (1):
- cpt1a (carnitine palmitoyltransferase 1A): implicated via orthology, IEA based on CPT1A (Hsa), Cpt1a (Mmu)

Identifier: DOID:0090129
Synonyms: carnitine palmitoyl transferase 1A deficiency; carnitine palmitoyl transferase 1 deficiency; carnitine palmitoyltransferase 1 deficiency; Carnitine Palmitoyltransferase IA Deficiency; carnitine palmitoyl transferase IA deficiency; CARNITINE PALMITOYLTRANSFERASE TYPE I DEFICIENCY
Parent terms: is a lipid metabolism disorder; is a hypoglycemia
